# Neurodegenerative Diseases

Organism: Homo sapiens
Source: miEAA, miRWalk Diseases mature

microRNAs (11):
- hsa-miR-107
- hsa-miR-132-3p
- hsa-miR-146a-5p
- hsa-miR-200b-3p
- hsa-miR-21-5p
- hsa-miR-29a-3p
- hsa-miR-29b-3p
- hsa-miR-429
- hsa-miR-433-3p
- hsa-miR-659-3p
- hsa-miR-9-5p
